saliva secretion
Xenopus tropicalis, Gene Ontology annotations

The regulated release of saliva from the salivary glands. In man, the saliva is a turbid and slightly viscous fluid, generally of an alkaline reaction, and is secreted by the parotid, submaxillary, and sublingual glands. In the mouth the saliva is mixed with the secretion from the buccal glands. In man and many animals, saliva is an important digestive fluid on account of the presence of the peculiar enzyme, ptyalin.

Identifier: GO:0046541
Synonyms: salivation
Parent terms: is a body fluid secretion; is a digestive system process; is a secretion by tissue
Aspect: biological process
Evidence codes: IEA electronic annotation

Genes annotated directly (2):
- chrm1 (cholinergic receptor, muscarinic 1): acts upstream of or within, IEA
- chrm3 (cholinergic receptor, muscarinic 3): acts upstream of or within, IEA
